# acyl-CoA desaturase activity

Organism: Caenorhabditis elegans
Source: Gene Ontology annotations
Aspect: molecular function
Evidence codes: IEA electronic annotation

Catalysis of the reaction: acyl-CoA + reduced acceptor + O2 = desaturated-acyl-CoA + acceptor + 2 H2O.

Genes annotated directly (2):
- fat-6 (Delta(9)-fatty-acid desaturase fat-6): enables, IEA
- fat-7 (Delta(9)-fatty-acid desaturase fat-7): enables, IEA

Further genes annotated to more specific terms (4):
- fat-3 (Delta(6)-fatty-acid desaturase fat-3;Fatty acid desaturase domain-containing protein)
- fat-4 (Delta(5) fatty acid desaturase fat-4)
- fat-5 (Delta(9)-fatty-acid desaturase fat-5)
- fat-2 (Delta(12) fatty acid desaturase fat-2;Fatty acid desaturase)

Identifier: GO:0016215
Parent terms: is a oxidoreductase activity, acting on paired donors, with oxidation of a pair of donors resulting in the reduction of molecular oxygen to two molecules of water
Child terms with annotated genes: stearoyl-CoA 9-desaturase activity (6); acyl-CoA 6-desaturase activity (1); palmitoyl-CoA 9-desaturase activity (3); acyl-CoA (8-3)-desaturase activity (1); acyl-CoA (9+3)-desaturase activity (1)
